Organism: Macaca mulatta
Source: Gene Ontology annotations
Aspect: biological process
Evidence codes: IEA electronic annotation; ISS sequence or structural similarity

Genes annotated directly (1):
- HMGA2 (high mobility group AT-hook 2): involved in, ISS

Genes annotated directly: involved in, IEA (5):
AUNIP, CYREN, ERCC6, HSF1, MRE11

GO term: negative regulation of double-strand break repair via nonhomologous end joining
Any process that stops, prevents or reduces the frequency, rate or extent of double-strand break repair via nonhomologous end joining.
Identifier: GO:2001033
Synonyms: negative regulation of NHEJ
Parent terms: is a negative regulation of double-strand break repair; is a regulation of double-strand break repair via nonhomologous end joining
Regulates: negatively regulates double-strand break repair via nonhomologous end joining
